Regulator: SOX1 (SRY-box transcription factor 1)
Species: Homo sapiens
Database: RegNetwork

Targets (1):
- CTNNB1 (catenin beta 1)
